Organism: Drosophila melanogaster
Source: Gene Ontology annotations
Aspect: biological process
Evidence codes: IBA biological aspect of ancestor

Genes annotated directly (1):
- CG6454 (uncharacterized protein): involved in, IBA

GO term: positive regulation of D-glucose transmembrane transport
Any process that increases the frequency, rate or extent of glucose transport across a membrane. Glucose transport is the directed movement of the hexose monosaccharide glucose into, out of or within a cell, or between cells, by means of some agent such as a transporter or pore.
Identifier: GO:0010828
Synonyms: positive regulation of glucose transmembrane transport
Parent terms: is a regulation of D-glucose transmembrane transport; is a positive regulation of transmembrane transport
Regulates: positively regulates D-glucose transmembrane transport
